CDK10 (cyclin dependent kinase 10)
Homo sapiens, KEA3, STRING.bind library

Content: physical partners from STRING

Interacting proteins (38):
MED9 MED20 MED28 MED29 MED14 RAF1 MED26 MED10 MED8 MED22 MED4 MED24 MED30 CDK8 CCNC MED12 MED7 SEMG2 ETS2 MED13L MED16 MED13 THRAP3 MED12L MED6
PPARGC1B MED1 CDK9 MED27 RBM14 MED18 MED17 MED31 MED19 MED15 MED11 CDK19 MED21
